Gene set: ATPase binding (GO:0051117)
Species: Caenorhabditis elegans
Database: WormEnrichr library Coexpression Predicted GO Molecular Function 2018
Set type: genes predicted for the term from their co-expression with genes already linked to it

Genes (98):
- abhd-3.1 (AB hydrolase-1 domain-containing protein)
- ace-2 (Carboxylic ester hydrolase)
- acl-7 (Phospholipid/glycerol acyltransferase domain-containing protein)
- aco-2 (putative aconitate hydratase, mitochondrial)
- alh-6 (Aldehyde dehydrogenase domain-containing protein;L-glutamate gamma-semialdehyde dehydrogenase)
- alkb-8 (Fe2OG dioxygenase domain-containing protein)
- atad-3 (ATPase family AAA domain-containing protein 3)
- azin-1 (AntiZyme INhibitor;Antizyme inhibitor 1;BRCA1)
- B0303.11 (Solute carrier family 12 protein B0303.11)
- cept-1 (diacylglycerol cholinephosphotransferase)
- cls-2 (Protein CLASP-2;TOG domain-containing protein)
- coq-8 (Atypical kinase coq-8, mitochondrial)
- cra-1 (N-terminal acetyltransferase B complex subunit NAA25 homolog)
- cua-1 (P-type Cu(+) transporter)
- daf-2 (Insulin-like receptor subunit beta;Protein kinase domain-containing protein;receptor protein-tyrosine kinase)
- dapk-1 (Death-associated protein kinase dapk-1;non-specific serine/threonine protein kinase)
- dhcr-24 (Delta(24)-sterol reductase;Delta(24)-sterol reductase homolog dhcr-24)
- dkf-2 (Serine/threonine-protein kinase dkf-2)
- ears-1 (glutamate--tRNA ligase)
- eat-6 (Sodium/potassium-transporting ATPase subunit alpha)
- ech-5 (Enoyl-CoA hydratase, mitochondrial)
- eelo-2 (Peptidase M3A/M3B catalytic domain-containing protein)
- emb-8 (NADPH--cytochrome P450 reductase)
- erfa-3 (GTP-eEF1A C-terminal domain-containing protein;Tr-type G domain-containing protein)
- fard-1 (Fatty acyl-CoA reductase)
- fars-1 (phenylalanine--tRNA ligase)
- fbxl-3 (Putative RNA-binding protein EEED8.10)
- gmps-1 (putative GMP synthase)
- gpi-1 (Glucose-6-phosphate isomerase)
- gsy-1 (Glycogen)
- gta-1 (putative 4-aminobutyrate aminotransferase, mitochondrial)
- hipr-1 (Huntington interacting protein related 1)
- hmgr-1 (3-hydroxy-3-methylglutaryl coenzyme A reductase)
- hsp-6 (Heat shock protein hsp-6)
- iars-1 (Isoleucine--tRNA ligase, cytoplasmic)
- iars-2 (isoleucine--tRNA ligase)
- ipgm-1 (2,3-bisphosphoglycerate-independent phosphoglycerate mutase)
- ipla-1 (Intracellular phospholipase A1)
- ivd-1 (Isovaleryl-CoA dehydrogenase, mitochondrial)
- K02F3.2 (putative calcium-binding mitochondrial carrier K02F3.2)
- kat-1 (Acetyl-CoA acetyltransferase homolog, mitochondrial)
- kcc-2 (K+/Cl-Cotransporter)
- kdin-1 (KAP NTPase domain-containing protein)
- lin-41 (Protein lin-41)
- lpin-1 (LNS2/PITP domain-containing protein)
- mak-1 (MAP kinase-activated protein kinase mak-1)
- marc-6 (RING-type E3 ubiquitin transferase)
- mca-3 (Calcium-transporting ATPase)
- mdh-1 (Malate dehydrogenase, cytoplasmic)
- mdt-17 (Mediator of RNA polymerase II transcription subunit 17)
- mef-2 (MEF2 transcription factor homolog)
- mgl-2 (G-protein coupled receptors family 3 profile domain-containing protein)
- mtm-6 (Phosphatidylinositol-3,5-bisphosphate 3-phosphatase MTMR6;phosphatidylinositol-3,5-bisphosphate 3-phosphatase)
- nep-2 (Neprilysin-2)
- nhx-8 (Sodium/hydrogen exchanger)
- nkb-1 (Sodium/potassium-transporting ATPase subunit beta-1)
- nsun-2 (Doublecortin domain-containing protein;SAM-dependent MTase RsmB/NOP-type domain-containing protein;tRNA (cytosine(34)-C(5))-methyltransferase)
- nte-1 (Patatin-like phospholipase domain-containing protein ZK370.4)
- nuo-5 (NADH-ubiquinone oxidoreductase 75 kDa subunit, mitochondrial)
- obr-1 (Oxysterol-binding protein)
- ola-1 (Obg-like ATPase 1)
- pas-7 (Proteasome subunit alpha type-3)
- pde-6 (Phosphodiesterase;putative 3',5'-cyclic phosphodiesterase pde-6)
- pgk-1 (putative phosphoglycerate kinase)
- pgp-11 (P-GlycoProtein related)
- phka-1 (Phosphorylase b kinase regulatory subunit;putative phosphorylase b kinase regulatory subunit alpha)
- phkg-1 (Protein kinase domain-containing protein;phosphorylase kinase)
- pifk-1A (1-phosphatidylinositol 4-kinase;PhosphoInositide Four Kinase (PI-4 Kinase))
- pitr-1 (Phosphate transporter)
- pph-5 (Serine/threonine specific protein phosphatases domain-containing protein;Serine/threonine-protein phosphatase 5)
- prk-1 (Serine/threonine-protein kinase 1)
- prmt-5 (Protein arginine N-methyltransferase 5)
- ptc-1 (Protein patched homolog 1;SSD domain-containing protein)
- rack-1 (Small ribosomal subunit protein RACK1)
- rps-3 (Small ribosomal subunit protein uS3)
- scpl-1 (CTD small phosphatase-like protein 1)
- spl-1 (Sphingosine-1-phosphate lyase)
- spl-3 (sphinganine-1-phosphate aldolase)
- sti-1 (Stress-induced-phosphoprotein 1)
- T04A8.7 (1,4-alpha-glucan branching enzyme)
- T05H10.1 (Ubiquitin carboxyl-terminal hydrolase 47)
- tbc-14 (TBC1 domain family member 15)
- tpi-1 (Triosephosphate isomerase)
- tps-2 (Alpha,alpha-trehalose-phosphate synthase;Trehalose-6-phosphate phosphatase C-terminal domain-containing protein)
- tsn-1 (Staphylococcal nuclease domain-containing protein 1)
- tufm-2 (protein-synthesizing GTPase)
- uso-1 (Uso1_p115_head domain-containing protein)
- vars-1 (valine--tRNA ligase)
- vps-35 (Vacuolar protein sorting-associated protein 35)
- vps-54 (Vacuolar protein sorting-associated protein 54)
- wars-1 (Tryptophan--tRNA ligase, cytoplasmic)
- xpd-1 (General transcription and DNA repair factor IIH helicase subunit XPD)
- Y38E10A.22 (Armadillo-type protein;CID domain-containing protein;GLOBIN domain-containing protein)
- Y54E10A.11 (E3 ubiquitin-protein ligase listerin)
- Y54E2A.4 (Activating signal cointegrator 1 complex subunit 3;SEC63 domain-containing protein)
- Y56A3A.2 (Membrane-bound transcription factor site-2 protease)
- Y70G10A.3 (Solute carrier organic anion transporter family member)
- ztf-17 (Zinc finger transcription factor family protein 17)
